Organism: Homo sapiens
Source: Harmonizome dataset DisGeNET Gene-Disease Associations
Set type: disease
Association: gene-disease associations curated from genetic association studies
Measurement: genetic association by data aggregation from genome-wide association and other genetic association studies

Genes (15):
IL37 IL1B SCD NPPA CRHR1 BDNF AVP CRP RAI1 TP63 IL33 NR3C1 OXTR SERPINE1 ESR1

Gene list: Perinatal Depression In Mother
Link: https://www.disgenet.org/browser/0/1/0/C4284586
